# chromosomal deletion syndrome

Organism: Rattus norvegicus
Source: Alliance of Genome Resources disease annotations
Evidence codes: IEA electronic annotation

A chromosomal disease that has material basis in partial deletion of chromosomes.

Associated genes (1):
- Dnajc30 (DnaJ heat shock protein family (Hsp40) member C30): implicated via orthology, IEA based on CG11035 (Dme)

Further genes annotated to more specific terms (177):
Aatf, Acaca, Acacb, Aldh1a2, Aldoa, Aldoart2, Aldob, Aldoc, Arvcf, Asph, Atxn2, Atxn2l, Baz1b, Bdh1, Bmpr1a, Bud23, Camkmt, Casz1, Cdipt, Chrd, Clip2, Coro1a, Coro1b, Coro1c, Coro6,
Crebbp, Crkl, Cyfip1, Cyfip2, Dgcr8, Dicer1, Dlg1, Dlg2, Dlg3, Dlg4, Doc2a, Doc2b, Doc2g, Dph1, Dusp14, Dusp14l1, Dusp18, Dusp21, Dvl1, Ednra, Ehmt1, Ehmt2, Eif4h, Eln, Ep300,
Epcam, Ess2, Fbxo45, Fez1, Fez2, Fgf8, Fgfrl1, Fkbp6, Fmo1, Fmo13, Fmo2, Fmo3, Fmo4, Fmo5, Fmo6, Fmo9, Fmol, Foxn1, Frem1, Fzd3, Fzd9, Gata3, Gtf2i, Gtf2ird1, Hic1,
Hira, Hoxa3, Hsd17b2, Hsd17b6, Inhca, Jam3, Kansl1, Kansl1l, Kat6a, Kcnab2, Kctd10, Kif3b, Kif3c, Klf1, Lat2, Letm1, Letm2, Limk1, Limk2, LOC120101650, Lox, Ltf, Mapk1, Mapk3, Med15,
Meltf, Mfap4, Mnt, Mosmo, Mrpl15, Mrpl40, Msh2, Ncbp2, Ncf1, Nde1, Ndel1, Ndst1, Nfia, Nop2, Nsd2, Nsun5, Otud7a, Ovca2, Pafah1b1, Pax6, Pi4ka, Plxnd1, Polr3e, Ppp4c, Prickle1,
Prodh1, Rai1, Rbm8a, Rcc1l, Rdh16, Rdh7, Rfc2, Rfc5, Rph3a, Rps14, Satb1, Satb2, Sdr9c7, Sh2b1, Sh2b2, Shank3, Sin3a, Slc25a1, Slc51a, Snap29, Sox9, Src, Tango2, Taok1, Taok2,
Taok3, Tbx1, Tbx6, Tcf20, Tf, Tgfbr2, Tlcd3a, Tlcd3b, Tnfaip1, Tp53bp2, Trappc10, Trmt2a, Trpm1, Trpm3, Trpm6, Trpm7, Tufm, Txnrd2, Ube3a, Ufd1, Uqcrc2, Vegfa, Ypel3, Ypel4, Ywhae,
Zbtb18, Zfp366

Identifier: DOID:0060388
Synonyms: chromosome deletion syndrome
Parent terms: is a syndrome; is a Chromosome Deletion
Child terms with annotated genes: Wolf-Hirschhorn syndrome (4); Koolen de Vries syndrome (2); Kleefstra syndrome 1 (2); chromosome 10q23 deletion syndrome (1); chromosome 15q11.2 deletion syndrome (3); chromosome 15q13.3 microdeletion syndrome (5); chromosome 15q24 deletion syndrome (1); chromosome 16p11.2 deletion syndrome, 220-kb (2); chromosome 16p12.1 deletion syndrome (3); chromosome 17q12 deletion syndrome (7); NFIA-related disorder (1); chromosome 1p36 deletion syndrome (2); chromosome 1q21.1 deletion syndrome (9); chromosome 1q41-q42 deletion syndrome (1); chromosome 3q29 microdeletion syndrome (17); SATB2-associated syndrome (2); Miller-Dieker lissencephaly syndrome (6); chromosome 9p deletion syndrome (1); Smith-Magenis syndrome (2); hypotonia-cystinuria syndrome (1); hypoparathyroidism-deafness-renal disease syndrome (1); autosomal dominant intellectual developmental disorder 22 (1); hereditary nonpolyposis colorectal cancer type 8 (2); chromosome 16p11.2 deletion syndrome, 593-kb (32); Phelan-McDermid syndrome (2); chromosome 5q deletion syndrome (3); Jacobsen Syndrome (3); 46,XY sex reversal 10 (1); thrombocytopenia-absent radius syndrome (1); Williams-Beuren syndrome (23); Rubinstein-Taybi syndrome (4); 22q11 Deletion Syndrome (34); Chromosome 11p Deletion Syndrome (1)
